GO term: negative regulation of translational elongation
Species: Saccharomyces cerevisiae S288C
Database: Gene Ontology annotations
Description: Any process that stops, prevents, or reduces the frequency, rate or extent of translational elongation.
Identifier: GO:0045900
Synonyms: down regulation of translational elongation; down-regulation of translational elongation; downregulation of translational elongation
Parent terms: is a regulation of translational elongation; is a negative regulation of translation
Regulates: negatively regulates translational elongation
Child terms with annotated genes: negative regulation of translational frameshifting (2)
Aspect: biological process
Evidence codes: IGI genetic interaction; IMP mutant phenotype

Genes annotated directly (1):
- DHH1 (DExD/H-box ATP-dependent RNA helicase DHH1): involved in, IGI with DCP2 PMID:22719226; IMP PMID:22719226

Further genes annotated to more specific terms (2):
ASC1, OAZ1
